microRNA set: CLCN5
Species: Homo sapiens
Database: miEAA, NPInter mature

microRNAs (6):
hsa-miR-25-3p, hsa-miR-32-3p, hsa-miR-363-3p, hsa-miR-367-3p, hsa-miR-92a-1-5p, hsa-miR-92b-3p
